Organism: Mus musculus
Source: Enrichr library MGI Mammalian Phenotype Level 4 2024
Set type: genes associated with a phenotype
Resource: http://www.informatics.jax.org/

Genes (29):
Csf1r, Sh3bp2, Serpina6, Mmp25, C9orf72, Cd44, Slc6a14, Lyn, Slc15a4, Asah1, Peli2, Il4ra, Mpl, SERPINB1, Foxn1, Marchf3, Trim31, Pdia6, Il2, Zdhhc1, Cd163, Socs2, Nfkbia, Slc33a1, Prf1,
Nfil3, Il22, Ace2, Ifng

Gene set: Abnormal Circulating Cytokine Level MP:0010210
